PMC8346236-NIHMS1724355-supplement-6.xlsx-mAEC Up genes-Tead peaks-Upregulated Genes In mAEC YapTaz Knockouts With Tead Binding At Promoters
Homo sapiens, Enrichr library Rummagene signatures

Study: PMC8346236
Set type: gene sets mined from supplementary tables of open-access papers
Resource: https://rummagene.com/

Labelled up (23):
- PTPRU (protein tyrosine phosphatase receptor type U)
- ADH7 (alcohol dehydrogenase 7 (class IV), mu or sigma polypeptide)
- CA5B (carbonic anhydrase 5B)
- DUSP4 (dual specificity phosphatase 4)
- PPIF (peptidylprolyl isomerase F)
- ZBTB7C (zinc finger and BTB domain containing 7C)
- CYP2A7 (cytochrome P450 family 2 subfamily A member 7)
- CYP2A13 (cytochrome P450 family 2 subfamily A member 13)
- SLC60A1 (solute carrier family 60 member 1)
- ETV5 (ETS variant transcription factor 5)
- FSTL4 (follistatin like 4)
- RBM24 (RNA binding motif protein 24)
- FUT2 (fucosyltransferase 2 (H blood group))
- ETV1 (ETS variant transcription factor 1)
- KCTD12 (potassium channel tetramerization domain containing 12)
- ALDH1A1 (aldehyde dehydrogenase 1 family member A1)
- LIPH (lipase H)
- CTSE (cathepsin E)
- FUT2BP (fucosyltransferase 2B, pseudogene)
- RASSF6 (Ras association domain family member 6)
- CYP2A6 (cytochrome P450 family 2 subfamily A member 6)
- GALNT6 (polypeptide N-acetylgalactosaminyltransferase 6)
- SLC16A11 (solute carrier family 16 member 11)
